Organism: Homo sapiens
Source: Harmonizome dataset Reactome Pathways 2024
Set type: pathway
Association: protein-pathway associations from curated pathways
Measurement: association by literature curation

Genes (11):
CDCA5 ESCO1 ESCO2 PDS5A PDS5B RAD21 SMC1A SMC3 STAG1 STAG2 WAPL

Gene list: Establishment of Sister Chromatid Cohesion
The process in which the sister chromatids of a replicated chromosome become associated with each other during S phase. (Gene Ontology, GO_0034085)
Link: https://reactome.org/PathwayBrowser/#/R-HSA-2468052
